familial adult myoclonic epilepsy 4
Danio rerio, Alliance of Genome Resources disease annotations

A familial adult myoclonic epilepsy that has material basis in heterozygous mutation in the YEATS2 gene on chromosome 3q27.1.

Identifier: DOID:0111693
Synonyms: FAME4; familial cortical myoclonic tremor and epilepsy 4; familial cortical myoclonic tremor with epilepsy 4; FCMTE4; YEATS2-RELATED CONDITION
Parent terms: is a autosomal dominant disease; is a familial adult myoclonic epilepsy
Evidence codes: IEA electronic annotation

Associated genes (1):
- yeats2 (YEATS domain containing 2): implicated via orthology, IEA based on YEATS2 (Hsa), Yeats2 (Dme)
